chemical hypersensitive
Caenorhabditis elegans, WormBase phenotype annotations

Animals respond to a specific chemical at a lower concentration or a shorter exposure compared to control animals.

Identifier: WBPhenotype:0001918
Parent terms: is a chemical response variant
Child terms with annotated genes: aldicarb hypersensitive (87); serotonin hypersensitive (15); SDS sensitive dauer (14); arecoline hypersensitive (3); imipramine hypersensitive (1); levamisole hypersensitive (62); paraquat hypersensitive (79); colchicine hypersensitive (5); chloroquine hypersensitive (3); bleach hypersensitive (11); copper hypersensitive (18); bisphenol A hypersensitive (1); organism high sodium chloride hypersensitive (7); nicotine hypersensitive (52); emetine hypersensitive (2); ethanol hypersensitive (5); enflurane hypersensitive (2); isoflurane hypersensitive (4); diethyl ether hypersensitive (5); halothane hypersensitive (8); cadmium hypersensitive (93); methyl methanesulfonate hypersensitive (3); tunicamycin hypersensitive (21); zinc toxicity hypersensitive (7); hydroxyurea hypersensitive (9); detergent hypersensitive (2); magnesium hypersensitivity (1); hydrogen sulfide hypersensitive (12); hypersensitive to galactose (1); antimony hypersensitive (1); arsenite hypersensitive (18); fluoranthene hypersensitive (1); manganese hypersensitivity (3); mercury hypersensitive (1); cobalt hypersensitive (1); arsenic hypersensitive (7); silver hypersensitive (10); iron hypersensitive (1); dietary saturated fatty acid intolerant (2)
Further genes annotated only to more specific terms: 435

Genes whose perturbation gives this phenotype (104):
- pcs-1 (Glutathione gamma-glutamylcysteinyltransferase): (allele) WBPaper00044243
- mus-101 (BRCT domain-containing protein): (RNAi) WBPaper00027740
- sel-9 (Suppressor/enhancer of lin-12 protein 9): (allele) WBPaper00049977
- ula-1 (NEDD8-activating enzyme E1 regulatory subunit): (RNAi) WBPaper00031605
- gst-38 (glutathione transferase): (RNAi) WBPaper00032370
- sng-1 (Synaptogyrin homolog 1): (RNAi) WBPaper00039786
- fbxa-116 (F-box domain-containing protein): (RNAi) WBPaper00044316
- tnt-2 (Troponin T): (RNAi) WBPaper00027740
- aip-1 (AN1-type domain-containing protein): (RNAi) WBPaper00031873
- emb-4 (AAA_12 domain-containing protein;DNA2/NAM7 helicase-like C-terminal domain-containing protein;Intron-binding protein aquarius): (RNAi) WBPaper00027740
- sel-11 (E3 ubiquitin-protein ligase hrd-1): (allele) WBPaper00030999
- rfc-1 (Replication factor C subunit 1): (RNAi) WBPaper00027740
- dpy-7 (Cuticle collagen dpy-7): (allele) WBPaper00061220
- ugt-28 (glucuronosyltransferase): (RNAi) WBPaper00054810
- cat-4 (GTP cyclohydrolase 1): (allele) WB:WBVar00143773
- dpy-8 (Nematode cuticle collagen N-terminal domain-containing protein): (allele) WBPaper00061220
- sex-1 (Steroid hormone receptor family member cnr14): (RNAi) WBPaper00027740
- djr-1.1 (Glutathione-independent glyoxalase DJR-1.1): (RNAi) WBPaper00026906
- skr-7 (Skp1-related protein): (RNAi) WBPaper00031605
- dpy-9 (Nematode cuticle collagen N-terminal domain-containing protein): (allele) WBPaper00061220
- skr-1 (Skp1-related protein): (RNAi) WBPaper00031605
- pdr-1 (E3 ubiquitin-protein ligase parkin;RBR-type E3 ubiquitin transferase;Ubiquitin-like domain-containing protein): (RNAi) WBPaper00026906
- gtl-2 (LSDAT_euk domain-containing protein): (allele) WBPaper00038410
- dhs-23 (DeHydrogenases, Short chain): (RNAi) WBPaper00029387
- acdh-1 (Short/branched chain specific acyl-CoA dehydrogenase, mitochondrial): (allele) WBPaper00044854
- rpa-2 (Replication protein A C-terminal domain-containing protein): (RNAi) WBPaper00027740
- atfs-1 (Stress activated transcription factor atfs-1): (allele) WBPaper00042171; (RNAi) WBPaper00058828
- pcca-1 (Propionyl-CoA carboxylase alpha chain, mitochondrial): (allele) WBPaper00044854
- pcyt-1 (Putative choline-phosphate cytidylyltransferase;choline-phosphate cytidylyltransferase): (RNAi) WBPaper00027740
- ulp-4 (Ubiquitin-like protease 4): (RNAi) WBPaper00027740
- ddi-1 (Protein DDI1 homolog 1): (allele) WBPaper00049977
- xpa-1 (XPA C-terminal domain-containing protein): (allele) WBPaper00037628
- scc-2 (Nipped-B-like protein scc-2): (RNAi) WBPaper00027740
- bus-17 (Hexosyltransferase): (allele) WBPaper00052991
- npp-15 (Nuclear pore complex protein 15): (RNAi) WBPaper00027740
- sel-12 (Presenilin sel-12): (allele) WBPaper00005802
- rad-50 (DNA repair protein rad-50;Zinc-hook domain-containing protein): (RNAi) WBPaper00027740
- lin-40 (DIOX_N domain-containing protein;ELM2 domain-containing protein): (RNAi) WBPaper00027740
- cul-1 (Cullin-1): (RNAi) WBPaper00031605
- sek-1 (Dual specificity mitogen-activated protein kinase kinase sek-1): (RNAi) WBPaper00032370
- ubc-12 (NEDD8-conjugating enzyme ubc-12): (RNAi) WBPaper00031605
- cng-1 (Cyclic nucleotide-binding domain-containing protein): (RNAi) WBPaper00044316
- eat-16 (RGS domain-containing protein;Regulator of G-protein signaling 7): (allele) WBPaper00037778
- Y48A6B.3 (Putative H/ACA ribonucleoprotein complex subunit 2-like protein): (RNAi) WBPaper00027740
- elo-6 (Long chain fatty acid elongase 6): (RNAi) WBPaper00044316
- Y53H1C.12: (allele) WBPaper00049977
- agmo-1 (Alkylglycerol monooxygenase): (allele) WBPaper00052991
- mks-6 (C2 domain-containing protein): (allele) WBPaper00037628
- C41C4.17 (ncRNA): (RNAi) WBPaper00027740
- mpk-1 (Mitogen-activated protein kinase mpk-1): (RNAi) WBPaper00051025
- mdt-15 (Mediator of RNA polymerase II transcription subunit 15): (allele) WBPaper00056290
- penr-1 (HMG box domain-containing protein): (RNAi) WBPaper00027740
- bus-8B (Alpha-1,3/1,6-mannosyltransferase ALG2): (allele) WBPaper00052991
- abts-1 (Anion exchange protein): (RNAi) WBPaper00036228
- ccnk-1 (Cyclin-like domain-containing protein): (RNAi) WBPaper00027740
- dgk-1 (Diacylglycerol kinase): (allele) WBPaper00037778
- anr-38 (ncRNA): (RNAi) WBPaper00029387
- ugt-26 (UDP-glucuronosyltransferase): (RNAi) WBPaper00054810
- mrg-1 (Mortality factor related protein 1): (RNAi) WBPaper00040569
- suox-1 (Cytochrome b5 heme-binding domain-containing protein;sulfite oxidase): (allele) WBPaper00056452
- sel-1 (S5 DRBM domain-containing protein): (allele) WBPaper00049977
- bus-16: (allele) WBPaper00052991
- tsfm-1 (Elongation factor Ts, mitochondrial): (RNAi) WBPaper00027740
- dct-17 (CUB-like domain-containing protein): (RNAi) WBPaper00032370
- mdt-29 (Mediator of RNA polymerase II transcription subunit 29): (RNAi) WBPaper00026906
- nola-3 (Putative H/ACA ribonucleoprotein complex subunit 3): (RNAi) WBPaper00027740
- gmpr-1 (GMP reductase): (RNAi) WBPaper00027740
- png-1 (Peptide-N(4)-(N-acetyl-beta-glucosaminyl)asparagine amidase): (allele) WBPaper00049977; (allele) WB:WBVar02148865; (allele) WB:WBVar02148867; 1 more
- garr-1 (putative H/ACA ribonucleoprotein complex subunit 1-like protein): (RNAi) WBPaper00027740
- ndx-1 (Putative nudix hydrolase 1): (RNAi) WBPaper00040133
- ned-8 (Ubiquitin-like protein NEDD8): (RNAi) WBPaper00031605
- wwp-1 (E3 ubiquitin-protein ligase wwp-1): (RNAi) WBPaper00027740
- nhr-45 (Nuclear Hormone Receptor family): (allele) WBPaper00056290
- parg-2 (Poly(ADP-ribose) glycohydrolase 2): (RNAi) WBPaper00044316
- drh-3 (Helicase ATP-binding domain-containing protein): (RNAi) WBPaper00027740
- fath-1 (Fatty acid 2-hydroxylase): (RNAi) WBPaper00027740
- myo-3 (Myosin-3): (RNAi) WBPaper00027740
- acs-22 (Very long-chain fatty acid transport protein;long-chain-fatty-acid--CoA ligase): (allele) WBPaper00054769
- F56G4.10: (allele) WBPaper00049977
- F56G4.8 (ncRNA): (allele) WBPaper00049977
- tsp-5 (Tetraspanin): (RNAi) WBPaper00044316
- C41C4.16 (ncRNA): (RNAi) WBPaper00027740
- gcs-1 (Glutamate--cysteine ligase): (RNAi) WBPaper00044316
- drd-50 (ShKT domain-containing protein): (RNAi) WBPaper00032370
- haf-1 (HAlF transporter (PGP related)): (allele) WBPaper00049307
- T05E7.4 (DUF7027 domain-containing protein): (RNAi) WBPaper00044316
- moc-1 (MoaB/Mog domain-containing protein): (allele) WBPaper00056452
- oac-32 (Nose resistant-to-fluoxetine protein N-terminal domain-containing protein): (RNAi) WBPaper00054810
- C25A1.16 (uncharacterized protein): (RNAi) WBPaper00027740
- dnj-22 (J domain-containing protein): (RNAi) WBPaper00027740
- tsp-4 (Tetraspanin): (RNAi) WBPaper00044316
- rfl-1 (NEDD8-activating enzyme E1 catalytic subunit): (RNAi) WBPaper00031605
- rbx-1 (RING-box protein 1): (RNAi) WBPaper00031605
- T14B4.19 (Tantalus domain-containing protein): (allele) WBPaper00061220
- cld-9 (CUB-like domain-containing protein;CUB_2 domain-containing protein): (RNAi) WBPaper00032370
- dhs-2 (17-beta-hydroxysteroid dehydrogenase type 6): (RNAi) WBPaper00029387
- rad-51 (DNA repair protein RAD51 homolog): (RNAi) WBPaper00027740
- vps-37 (VPS37 C-terminal domain-containing protein): (RNAi) WBPaper00027740
- egl-10 (Regulator of G-protein signaling egl-10): (allele) WBPaper00041132
- eel-1 (HECT-type E3 ubiquitin transferase): (RNAi) WBPaper00027740
- skr-2 (Skp1-related protein): (RNAi) WBPaper00031605
- dop-1 (Dopamine receptor 1): (allele) WBPaper00041132
- skn-1 (BZIP domain-containing protein;Protein skinhead-1): (allele) WBPaper00049977
- exos-3 (Exosome complex component RRP40): (RNAi) WBPaper00027740
